# spondyloepiphyseal dysplasia Maroteaux type

Organism: Saccharomyces cerevisiae S288C
Source: Alliance of Genome Resources disease annotations
Evidence codes: IEA electronic annotation

An osteochondrodysplasia characterized by dysplastic epiphyses, short stature appearing in infancy, short neck, short and stubby hands and feet, platyspondyly, severe brachydactyly, and pelvic abnormalities that has material basis in heterozygous mutation in the TRPV4 gene on chromosome 12q24.11.

Associated genes (1):
- YVC1 (Yvc1p): implicated via orthology, IEA based on TRPV4 (Hsa)

Identifier: DOID:0111553
Synonyms: pseudo-Morquio syndrome, type 2; SEDM; SED, Maroteaux type; spondyloepiphyseal dysplasia of Maroteaux
Parent terms: is a autosomal dominant disease; is a spondyloepiphyseal dysplasia
